Guide to Pharmacology Chemical Ligands of Receptors
Organism: Homo sapiens
Source: Harmonizome
Chemical ligand-receptor interactions curated by experts

[3H]BH-[Sar9 Met(O2)11]SP: TACR1
(3R 5S 6E)-7-[4-(4-fluorophenyl)-2-methyl-1-phenyl-1H-pyrrol-3-yl]-3 5-dihydroxyhept-6-enoate: HMGCR
N-[3H]methylhistamine: HRH3, HRH4
[3H]valsartan: AGTR1
[3H]N-methylspiperone: DRD2, DRD4, HTR2A
[125I]mini-TyrRS: CXCR1
[3H]PGD2: PTGDR, PTGDR2
galanin(5-29) (rat/mouse): GALR2
[125I][Tyr26]galanin (pig): GALR1, GALR2, GALR3
N-methyl LTC4: CYSLTR1, CYSLTR2
3-hydroxy capric acid: GPR84
[125I]ICYP: ADRB1, ADRB2, ADRB3
(4S 6S)-6-{2-[1 5-bis(4-fluorophenyl)-3-(propan-2-yl)-1H-pyrazol-4-yl]ethyl}-4-hydroxyoxan-2-one: HMGCR
[125I][Tyr26]galanin (human): GALR1, GALR2, GALR3
1-isopropylbenzotriazole-5-carboxylic acid: HCAR3
5-methyl nicotinic acid: HCAR2
[3H]epibatidine: CHRNA2, CHRNA3, CHRNA4, CHRNA7
DOI: HTR1E, HTR1F, HTR2A, HTR2B, HTR2C
[125I](3-iodo-Tyr13)-MCH: MCHR1
[125I]SP (human mouse rat): TACR1
[3H]GR 113808: HTR4
Des-AA1 2 5 12 13-[D-Trp8]SRIF: SSTR1
[125I]GLP-1-(7-37): GLP1R
[3H]LY354740: GRM2
[125I]SCH23982: DRD1
[3H]methoxy-PEPy: GRM5
des-His1-[Glu9]glucagon-NH2: GCGR
[3H]RP62203: HTR2A
d[Pen1 Tyr(Me)2]AVP: AVPR1A, AVPR1B, AVPR2
[3H]deltorphin II: OPRD1
